Organism: Caenorhabditis elegans
Source: WormBase anatomy annotations

Genes expressed here (6):
- ceh-13 (Homeobox protein ceh-13): WBPaper00002941; WBPaper00003508
- egl-18 (Putative transcription factor egl-18): WBPaper00004833
- elt-6 (Transcription factor elt-6): WBPaper00004833
- hcp-3 (Histone H3-like centromeric protein hcp-3): uncertain, WBPaper00005281
- lag-2 (Protein lag-2): WBPaper00002635
- nhr-2 (Nuclear hormone receptor family member nhr-2): WBPaper00040986 | uncertain, WBPaper00002779

Genes expressed here: WBPaper00040986 (15):
- F38C2.7 (C3H1-type domain-containing protein)
- sdz-38 (C2H2-type domain-containing protein)
- B0310.2 (C2H2-type domain-containing protein;Putative zinc finger protein B0310.2)
- tbx-11 (Putative T-box protein 11)
- tbx-8 (T-box transcription factor tbx-8)
- tbx-38 (T-box protein 38)
- lsy-27 (Zinc finger protein lsy-27)
- tbx-37 (T-box protein 37)
- hmg-11 (HMG)
- egl-27 (Egg-laying defective protein 27;GATA-type domain-containing protein)
- his-72 (Histone H3.3 type 2)
- sdz-28 (BTB domain-containing protein)
- sea-1 (T-box transcription factor 18)
- hsp-3 (Heat shock 70 kDa protein C)
- aptf-4 (Transcription factor aptf-4)

Structure: ABalapp
embryonic cell
Identifier: WBbt:0005946
Parent terms: is a embryonic cell
